Medial geniculate complex, dorsal part
Mus musculus, Enrichr library Allen Brain Atlas

Set type: genes expressed above or below the brain average in a brain structure
Resource: http://www.brain-map.org/

Up-regulated or higher (301):
Rfx3, Inpp4b, Sult1b1, Gale, Sec24d, Serpinb2, St14, Mtmr12, Invs, Bpifb3, Grb14, Il1rap, Cops7b, Ppp2r5d, Rasl11a, Fkbp5, Pgm5, Il10, Il1r1, Krt27, Palld, Fryl, Tomm6, Mmp21, Lrrtm1,
Tgs1, KIF4A, Sh3gl1, Washc4, Rora, Slc4a7, Fam20c, Tbck, Zcchc7, Ripk2, Txk, Foxd4, Tmem82, Bcl7c, Amotl1, Edaradd, Wnt3a, Slitrk6, Nt5e, Shisal1, Egr4, C1ql2, Zfand2b, Cit, Trps1,
Ptpn4, Ugt1a1, Hoxb4, Fcer1a, Vwa3b, Prox1, Pnpla1, Dgka, Adamts3, Surf6, Ppfia2, Casz1, Rasl10a, Clmn, Rev1, Dlst, Kctd4, Usp36, Tpd52l1, Rras2, Rab37, Syce2, Chdh, Epha7, Dusp23,
Med12, Or52b4, Lrtm2, Trpm3, Shc1, Abhd12b, Tnnt1, Adamts15, Opn3, Mcph1, Pkdrej, Ctnnd1, Dagla, Ptger3, Srgap1, Cacnb2, Il18r1, Ush2a, Rpl18a, Adgrf5, Gabra5, Rasgrp4, Shisa9, Plcb4, Ybey,
Lrrn2, Tsg101, Cpsf6, Rgs7, Spon1, Acsm5, Sema5a, Cnksr3, Zbtb17, Bok, Zfp804a, Mri1, Lztr1, Ndufs4, Grid2ip, Ccdc85a, Dsp, Ntf3, Adamts14, Sipa1l3, Lef1, Srek1, Sult6b1, Prkd2, Crtc1,
Pabpc1, Osbpl5, Phactr4, Slc44a5, Cd46, Slc23a2, Ctsf, Tiam1, Gabra4, Plk5, Adgra1, Gjc1, Slc39a6, Zmat4, Ciita, LHFP, Baz1b, Bnipl, Ptpn3, Fen1, Msh5, Proz, Mrps28, Stxbp6, Ugt2a1,
Sh3d19, Cxcl5, Agfg1, Zbtb20, Prkcd, Ero1b, Samd5, Ube2i, Dhx33, Fem1c, St6galnac3, Zdhhc11, Tspo2, Chml, Crybb3, Mindy3, Tanc1, Or4q3, Ddn, Tdo2, Tbc1d22a, SAA2-SAA4, Mef2a, Kmt5a, Ppp1r27,
Pias2, Prdm6, Tra2b, Mier3, Ckap4, Ramp3, Fyco1, Pakap, Nell1, Atm, Sash1, Vps18, Pdp1, Adra2b, Nme4, Rgs16, Rgs8, Slc22a13, Creg1, Prkg2, Hdac1, Tnfrsf25, Cyp7b1, Mcm6, Rreb1,
Ankrd34c, Arcn1, Cacna1c, Thbs3, Septin10, Arl1, Arsb, Dpy19l2, Adarb1, Grm1, Fam163b, Gata3, Kctd6, Tmem38a, Mical2, Spock3, Adamts19, Ehd1, Carm1, Fgfbp3, Mei1, Slc25a41, Plpp5, Ccdc136, Ska1,
Tle1, Vangl1, Nup37, Unc13c, Gtf2ird1, CYP2C9, Ift57, Btc, Reep2, Cdh19, Pkp2, Ttll10, Dcakd, Galnt17, Ggt7, Cdh9, Cacna1g, Acbd3, Tspan14, Neo1, Hinfp, Plekhg1, Fam174a, Prdm5, Sphk2,
Pabpc5, Nt5dc3, Kif26b, Zdhhc22, Ndufs3, Ntng1, Usp26, Tafa4, Eml3, Slc16a13, Syt9, Btbd9, Pcp4, Hs2st1, Nans, Fbxl21, Gpr12, Atl3, Ak4, Irak1bp1, Tcf7l2, Bcl7a, Crlf1, Lrrc19, Cel,
Nr1i3, Gabrd, Kcnc2, KIAA0100, Cnot3, Ttc19, Fam110b, Yme1l1, Sptlc2, Slc15a1, Rell1, Irag1, Grxcr1, Slc29a1, Adarb2, Bag4, Cops8, Gja4, Sh3bp5, Eif5a, Clvs2, Slc12a3, Npr2, Prf1, Gpc4,
Orai2

Down-regulated or lower (300):
Aarsd1, Abat, Abhd11, Acp6, Adam28, Agtrap, Akr1d1, Aldh16a1, Alkbh3, Ankrd34b, Anxa9, Apc2, Apoc2, Artn, Atg7, B3gnt7, Bank1, Bbs5, Bean1, Bex3, Bfsp1, Birc5, Blvra, Bpi, Bsdc1,
C15ORF27, C17ORF74, C1ORF115, C20ORF96, C9ORF116, Camsap3, Capsl, Capza1, Casr, Ccdc83, Ccdc86, Ccnh, Cd300lg, Cdc42bpg, Cdh18, Cdk18, Cdk2ap1, Cdkn1a, Cfap68, Chaf1b, Chsy3, Cisd2, Clec5a, Cmtm4, Col2a1,
Col9a1, Corin, Cpne1, Cpne3, Creld2, Crybg2, Cul4b, CXORF23, Cyb561d2, Dand5, Depdc7, Deptor, Dgcr2, Dmtf1, Dmwd, Dnajb13, Dph3, Dpysl2, Drc2, Drc3, E2f3, Ebi3, Edem1, Efhc2, Elp3,
Emilin3, Erap1, Etfdh, Fam170b, Fam76a, Fastkd2, Fbxl4, Fcf1, Fggy, Fhad1, Fig4, Flt1, Fosl1, Fpgs, Fut4, Galnt1, Galntl6, Garin5a, Gatad1, Ghrh, Gimap4, Gipc2, Gkap1, Glra2, Gng11,
Golga5, Gpr55, Gpr75, Gpx1, Greb1l, Gspt2, Gstm3, Gtse1, Gucy1a1, Gucy2d, Gys1, H13, Hck, Hjv, Hmgxb3, Hoxb6, Hsd17b10, Htatip2, Ids, Ift27, Inpp5f, Isg15, Isg20, Itfg2, Itga10,
Itga2, Itga2b, Kcnip1, Kcnt1, Kctd8, Klhl29, Lars2, Leo1, Lin28b, Liph, LOC101929469, LOC81691, Lrrc27, Lsg1, Lsm10, Med18, Mgarp, Mia2, Minar1, Mindy1, Mkrn3, Mlana, Mmp7, Mospd3, Mrgprx2,
Mrpl12, Mrps23, Mrps6, Msl1, Mtor, Myo10, Nat10, Ndufb4, Nkg7, Nme2, Nme5, Nom1, Npr3, Tec, Nubp2, Nucb1, Nudcd2, Nynrin, Odf2l, Olfm2, Omg, Or1d2, P2ry14, Pafah1b3, Paip2b,
Pak1ip1, Parm1, Pcdhga2, Pdcd6, Pfdn5, Pigf, Pgrmc2, Phb1, Phox2a, Pigk, Pik3c2a, Pilra, Pilrb1, Pla2g4a, Pla2g6, Plaat1, Plk3, Plxna1, Pmepa1, Ppih, Ppm1a, Ppp1r3f, Ppp2r2b, Pptc7, Rax,
Prmt3, Radil, Ralb, Rc3h1, Rfc3, Rgs10, Rhbdf1, Rimklb, Rnaseh1, Rpp21, Rps6ka6, Rragb, Rragc, Rtl5, Rubcnl, Samd11, Scamp3, Scarb2, Scnn1g, Scpep1, Sdf2, Sh2d1b1, Slbp, Slc17a2, Slc20a1,
Slc25a25, Slc25a31, Slc26a8, Slc33a1, Slc47a1, Slc61a1, Slc7a5, Snrpd3, Spcs2, Specc1l, Srd5a3, Srgap3, Srp14, St6galnac4, Stx17, Syce1, Sync, Syt4, Sytl5, TAS2R16, TAS2R40, Tbc1d23, Tbx3, Tcf15, Tcp11l1,
Tfpi, Thtpa, Thumpd2, Tlx2, Tmed3, Tmed4, Tmem147, Tmem185a, Tmem231, Tmem50a, Tnpo1, Top2b, Trappc4, Trarg1, Trim66, Tsc22d1, Tshz2, Ttl, Tyw3, Ubl4a, Ubl5, Ugp2, Uso1, Usp32, Utrn,
Vapa, Vat1l, Vegfb, Veph1, Wdpcp, Wdtc1, Wee2, Whrn, Wwp2, Xirp2, Xkr6, Xpc, Yars2, Yes1, Yju2, Zdbf2, Zfp518a, Zfp618, Zfp879, Zmpste24, ZNF208, ZNF395, ZNF688, ZNF804B, ZNF91
